Disease: Adult Clear Cell Sarcoma of Soft Parts
Species: Homo sapiens
Database: DisGeNET, all sources
UMLS: C1332198
Class: Neoplastic Process

Score below 0.1, mostly text-mined (10):
- EWSR1 (EWS RNA binding protein 1)
- CD6 (CD6 molecule)
- CREB1 (cAMP responsive element binding protein 1)
- ATF1 (activating transcription factor 1)
- CD151 (CD151 molecule (Raph blood group))
- CREM (cAMP responsive element modulator)
- EGFR (epidermal growth factor receptor)
- ERBB3 (erb-b2 receptor tyrosine kinase 3)
- CRTC1 (CREB regulated transcription coactivator 1)
- TRIM11 (tripartite motif containing 11)
